GW494702A
Homo sapiens, Probes & Drugs

Targets (8):
- AURKB (aurora kinase B): inhibitor; biochemical pActivity 5.84
- FECH (ferrochelatase): inhibitor; biochemical pActivity 5.96
- FRK (fyn related Src family tyrosine kinase): inhibitor; biochemical pActivity 6.82
- HCK (HCK proto-oncogene, Src family tyrosine kinase): inhibitor; biochemical pActivity 6.57
- LCK (LCK proto-oncogene, Src family tyrosine kinase): inhibitor; biochemical pActivity 6.38
- LYN (LYN proto-oncogene, Src family tyrosine kinase): inhibitor; biochemical pActivity 6.26
- MAP2K5 (mitogen-activated protein kinase kinase 5): inhibitor; biochemical pActivity 6.02
- TNK2 (tyrosine kinase non receptor 2): inhibitor; biochemical pActivity 7.25
